Organism: Rattus norvegicus
Source: miEAA, GO Annotations indirect mature

microRNAs (1):
rno-miR-132-3p

microRNA set: glutamine metabolic process (GO:0006541)
